Gene list: PMC12103066-FEBS-292-2688-s001.pdf-50-E2F1_E2F1
Species: Homo sapiens
Database: Harmonizome dataset Rummagene Transcription Factor Associations 2026
Study: PMC12103066
Set type: transcription factor
Association: gene-transcription factor associations from automated text-mining of biomedical literature
Measurement: association by text-mining

Genes (30):
- ABHD14A (abhydrolase domain containing 14A)
- ANP32A (acidic nuclear phosphoprotein 32 family member A)
- ARHGAP30 (Rho GTPase activating protein 30)
- BIRC2 (baculoviral IAP repeat containing 2)
- C1orf226 (chromosome 1 open reading frame 226)
- COPS7A (COP9 signalosome subunit 7A)
- CYFIP2 (cytoplasmic FMR1 interacting protein 2)
- DAB2 (DAB adaptor protein 2)
- DENND1B (DENN domain containing 1B)
- F2R (coagulation factor II thrombin receptor)
- FCHO2 (FCH and mu domain containing endocytic adaptor 2)
- FNBP1 (formin binding protein 1)
- GALNT7 (polypeptide N-acetylgalactosaminyltransferase 7)
- GDPD5 (glycerophosphodiester phosphodiesterase domain containing 5)
- GPR17 (G protein-coupled receptor 17)
- GSDME (gasdermin E)
- IKBKG (inhibitor of nuclear factor kappa B kinase regulatory subunit gamma)
- LSR (lipolysis stimulated lipoprotein receptor)
- MROH1 (maestro heat like repeat family member 1)
- PACC1 (proton activated chloride channel 1)
- PAN3 (poly(A) specific ribonuclease subunit PAN3)
- PDCD2L (programmed cell death 2 like)
- RELL1 (RELT like 1)
- SLC6A9 (solute carrier family 6 member 9)
- SYTL4 (synaptotagmin like 4)
- TDRKH (tudor and KH domain containing)
- TGFBR2 (transforming growth factor beta receptor 2)
- TNRC6C (trinucleotide repeat containing adaptor 6C)
- ZC3H11A (zinc finger CCCH-type containing 11A)
- ZNF16 (zinc finger protein 16)
